microRNA set: cellular response to interleukin-3 (GO:0036016)
Species: Mus musculus
Database: miEAA, GO Annotations indirect mature

microRNAs (18):
- mmu-let-7b-5p
- mmu-miR-1192
- mmu-miR-155-5p
- mmu-miR-205-5p
- mmu-miR-23a-3p
- mmu-miR-329-3p
- mmu-miR-344-3p
- mmu-miR-362-3p
- mmu-miR-375-3p
- mmu-miR-466f-3p
- mmu-miR-466m-3p
- mmu-miR-466o-3p
- mmu-miR-466q
- mmu-miR-467f
- mmu-miR-495-3p
- mmu-miR-669c-3p
- mmu-miR-669f-3p
- mmu-miR-709
